Doll-like facies
Homo sapiens, Human Phenotype Ontology gene annotations

A characteristic facial appearance with a round facial form, full cheeks, a short nose, and a relatively small chin.

Identifier: HP:0000295
Synonyms: Doll-like facial appearance
Parent terms: is a Abnormal facial shape

Genes with this phenotype in their diseases (4):
- G6PC1 (glucose-6-phosphatase catalytic subunit 1): glycogen storage disease due to glucose-6-phosphatase deficiency type IA (OMIM:232200)
- RNASET2 (ribonuclease T2): cystic leukoencephalopathy without megalencephaly (OMIM:612951, occasional)
- SLC2A2 (solute carrier family 2 member 2): Fanconi-Bickel syndrome (ORPHA:2088, very rare)
- SLC37A4 (solute carrier family 37 member 4): glycogen storage disease Ib (OMIM:232220)
